Organism: Homo sapiens
Source: miEAA, miRPathDB GO Biological process mature

microRNAs (22):
- hsa-miR-9-5p
- hsa-miR-30c-5p
- hsa-miR-21-5p
- hsa-miR-675-5p
- hsa-miR-29b-3p
- hsa-miR-181a-5p
- hsa-miR-126-3p
- hsa-miR-26a-5p
- hsa-miR-140-5p
- hsa-miR-574-3p
- hsa-miR-378a-3p
- hsa-miR-29c-3p
- hsa-miR-125a-5p
- hsa-miR-15b-5p
- hsa-miR-22-3p
- hsa-miR-182-5p
- hsa-miR-155-3p
- hsa-miR-34a-5p
- hsa-miR-422a
- hsa-miR-30b-5p
- hsa-miR-15a-5p
- hsa-miR-181b-5p

microRNA set: protein deacetylation
